Relations of Homo sapiens TCEAL9 in MSigDB transcription factor motif sets, through Pathway Commons

TCEAL9 has its expression controlled by ATF2; CREB1; E4F1; FOXO4; JUN; MECOM; MEF2A; PAX4; SP3; SREBF1.